spicule retractor muscle
Caenorhabditis elegans, WormBase anatomy annotations

Identifier: WBbt:0005827
Parent terms: is a spicule muscle

Genes expressed here (24):
- Y39B6A.9 (Glycine-rich cell wall structural protein 1.8-like): WBPaper00026629
- egl-5 (Homeobox protein egl-5): WBPaper00003426
- unc-38 (Acetylcholine receptor subunit alpha-type unc-38): WBPaper00038246 | uncertain, WBPaper00029114
- unc-53 (Adapter protein unc-53;Calponin-homology (CH) domain-containing protein): WBPaper00005353
- unc-55 (Nuclear hormone receptor unc-55): WBPaper00032054
- smp-1 (Sema domain-containing protein;Semaphorin-1A): WBPaper00005258
- myo-3 (Myosin-3): uncertain, WBPaper00001014
- itr-1 (Inositol 1,4,5-trisphosphate receptor itr-1): WBPaper00026608
- unc-103 (Cyclic nucleotide-binding domain-containing protein;Potassium voltage-gated channel unc-103): WBPaper00027020
- unc-43 (Calcium/calmodulin-dependent protein kinase II association-domain domain-containing protein;Calcium/calmodulin-dependent protein kinase type II): WBPaper00031105
- ace-1 (Acetylcholinesterase 1): WBPaper00003620
- unc-68 (Ryanodine receptor): uncertain, WBPaper00005595
- etr-1 (RRM domain-containing protein): WBPaper00003747
- mab-23 (DM domain-containing protein mab-23): uncertain, WBPaper00005463
- tni-3 (Troponin I 3): WBPaper00006358
- unc-15 (Paramyosin): uncertain, WBPaper00001014
- plx-1 (Sema domain-containing protein): WBPaper00013415
- fli-1 (Protein flightless-1 homolog): uncertain, WBPaper00030927
- plc-3 (1-phosphatidylinositol 4,5-bisphosphate phosphodiesterase gamma plc-3): WBPaper00032000
- lev-11 (Levamisole resistant protein 11;Tropomyosin;Tropomyosin isoforms a/b/d/f;Tropomyosin isoforms c/e): WBPaper00002237
- F25H8.16 (ncRNA): WBPaper00053777
- gsa-1 (Guanine nucleotide-binding protein G(s) subunit alpha): WBPaper00002864
- unc-45 (UNC-45/Cro1/She4 central domain-containing protein): WBPaper00003891
- unc-63 (Acetylcholine receptor subunit alpha-type unc-63): WBPaper00038246
